# LINC02034

Organism: Homo sapiens
Source: Enrichr library lncHUB lncRNA Co-Expression
Set type: genes whose expression correlates most with the named gene across public RNA-seq samples
Resource: https://amp.pharm.mssm.edu/lnchub/

Genes (100):
- ACAP3 (ArfGAP with coiled-coil, ankyrin repeat and PH domains 3)
- AGAP4 (ArfGAP with GTPase domain, ankyrin repeat and PH domain 4)
- AGAP6 (ArfGAP with GTPase domain, ankyrin repeat and PH domain 6)
- APBB3 (amyloid beta precursor protein binding family B member 3)
- ARHGAP33 (Rho GTPase activating protein 33)
- ASIC3 (acid sensing ion channel subunit 3)
- ATAT1 (alpha tubulin acetyltransferase 1)
- ATXN7L2 (ataxin 7 like 2)
- BCL2L2-PABPN1 (BCL2L2-PABPN1 readthrough)
- BRF1 (BRF1 general transcription factor IIIB subunit)
- BRICD5 (BRICHOS domain containing 5)
- C3orf62 (chromosome 3 open reading frame 62)
- CASKIN1 (CASK interacting protein 1)
- CASTOR3P (CASTOR family member 3, pseudogene)
- CATSPER3 (cation channel sperm associated 3)
- CDK3 (cyclin dependent kinase 3)
- CENPT (centromere protein T)
- CLASRP (CLK4 associating serine/arginine rich protein)
- COLQ (collagen like tail subunit of asymmetric acetylcholinesterase)
- DMAP1 (DNA methyltransferase 1 associated protein 1)
- DPH7 (diphthamide biosynthesis 7)
- DXO (decapping exoribonuclease)
- FAM156A (family with sequence similarity 156 member A)
- FAM156B (family with sequence similarity 156 member B)
- FAM229A (family with sequence similarity 229 member A)
- FREY1 (Frey regulator of sperm-oocyte fusion 1)
- FRS3 (fibroblast growth factor receptor substrate 3)
- GARIN1A (golgi associated RAB2 interactor 1A)
- GDI1 (GDP dissociation inhibitor 1)
- GPR179 (G protein-coupled receptor 179)
- HSD11B1L (hydroxysteroid 11-beta dehydrogenase 1 like)
- KAT2A (lysine acetyltransferase 2A)
- LIN37 (lin-37 DREAM MuvB core complex component)
- LRRC24 (leucine rich repeat containing 24)
- LUC7L (LUC7 like)
- LY6G5B (lymphocyte antigen 6 family member G5B)
- MATCAP1 (microtubule associated tyrosine carboxypeptidase 1)
- NEIL1 (nei like DNA glycosylase 1)
- NLGN2 (neuroligin 2)
- NPIPA2 (nuclear pore complex interacting protein family member A2)
- NPIPA3 (nuclear pore complex interacting protein family member A3)
- NPIPA5 (nuclear pore complex interacting protein family member A5)
- NPIPA7 (nuclear pore complex interacting protein family member A7)
- NPIPA8 (nuclear pore complex interacting protein family member A8)
- NPIPA9 (nuclear pore complex interacting protein family member A9)
- NPIPB11 (nuclear pore complex interacting protein family member B11)
- NPIPB7 (nuclear pore complex interacting protein family member B7)
- OR11A1 (olfactory receptor family 11 subfamily A member 1)
- OR4C12 (olfactory receptor family 4 subfamily C member 12)
- OR4L1 (olfactory receptor family 4 subfamily L member 1)
- PABPN1 (poly(A) binding protein nuclear 1)
- PARP6 (poly(ADP-ribose) polymerase family member 6)
- PCBP4 (poly(rC) binding protein 4)
- PLAC8L1 (PLAC8 like 1)
- PRKRIP1 (PRKR interacting protein 1)
- PRR3 (proline rich 3)
- PWWP3A (PWWP domain containing 3A, DNA repair factor)
- RBM4B (RNA binding motif protein 4B)
- RBM6 (RNA binding motif protein 6)
- SAFB2 (scaffold attachment factor B2)
- SDR39U1 (short chain dehydrogenase/reductase family 39U member 1)
- SFSWAP (splicing factor SWAP)
- SH2B1 (SH2B adaptor protein 1)
- SLC25A27 (solute carrier family 25 member 27)
- SLC25A41 (solute carrier family 25 member 41)
- SNRNP70 (small nuclear ribonucleoprotein U1 subunit 70)
- SPACDR (sperm acrosome developmental regulator)
- SUGP1 (SURP and G-patch domain containing 1)
- TAF1C (TATA-box binding protein associated factor, RNA polymerase I subunit C)
- TBC1D3 (TBC1 domain family member 3)
- TBC1D3B (TBC1 domain family member 3B)
- TBC1D3C (TBC1 domain family member 3C)
- TBC1D3E (TBC1 domain family member 3E)
- TBC1D3F (TBC1 domain family member 3F)
- TBC1D3G (TBC1 domain family member 3G)
- TBC1D3H (TBC1 domain family member 3H)
- TBC1D3I (TBC1 domain family member 3I)
- TBC1D3K (TBC1 domain family member 3K)
- TBC1D3L (TBC1 domain family member 3L)
- TBKBP1 (TBK1 binding protein 1)
- TCEA2 (transcription elongation factor A2)
- TIGD1 (tigger transposable element derived 1)
- TMEM175 (transmembrane protein 175)
- TMEM81 (transmembrane protein 81)
- TNK2 (tyrosine kinase non receptor 2)
- TRAPPC12 (trafficking protein particle complex subunit 12)
- TUBG2 (tubulin gamma 2)
- WASHC1 (WASH complex subunit 1)
- YJU2B (YJU2 splicing factor homolog B)
- ZCCHC18 (zinc finger CCHC-type containing 18)
- ZNF133 (zinc finger protein 133)
- ZNF177 (zinc finger protein 177)
- ZNF337 (zinc finger protein 337)
- ZNF34 (zinc finger protein 34)
- ZNF513 (zinc finger protein 513)
- ZNF547 (zinc finger protein 547)
- ZNF692 (zinc finger protein 692)
- ZNF783 (zinc finger protein 783)
- ZNF821 (zinc finger protein 821)
- ZNF862 (zinc finger protein 862)
